# inflammatory response to wounding (GO:0090594)

Organism: Mus musculus
Source: miEAA, GO Annotations indirect mature

microRNAs (19):
- mmu-let-7i-5p
- mmu-miR-125b-5p
- mmu-miR-136-5p
- mmu-miR-142a-3p
- mmu-miR-146a-5p
- mmu-miR-149-5p
- mmu-miR-15a-5p
- mmu-miR-181b-5p
- mmu-miR-19a-3p
- mmu-miR-223-3p
- mmu-miR-26a-5p
- mmu-miR-296-3p
- mmu-miR-298-5p
- mmu-miR-3065-5p
- mmu-miR-3112-5p
- mmu-miR-351-5p
- mmu-miR-376b-3p
- mmu-miR-410-5p
- mmu-miR-98-5p
